Factor: Cp190 (Centrosomal protein 190kD)
Species: Drosophila melanogaster
Database: ChIP-Atlas target genes
Method: ChIP-seq peaks within 5 kb of the transcription start site, averaged over public experiments; at most 1,000 genes are listed

Genes ranked by mean peak score (1000):
Galphai, CG43439, CG32388, Tpst, CG46311, CG32633, rdhB, CG31086, CG6073, CG34130, CG34129, Sar1, N, TER94, unc-5, Abl, robl37BC, RpL30, PhKgamma, Cib2, CG5783, CG15155, Spn, CG32295, lace,
Socs36E, CG17681, CG1354, CARPB, Tlk, Rala, tun, CG8249, bbg, CG3009, Sox21a, Mpcp2, CG43246, CG6966, Lk6, Ama, Lac, Wnt4, CG10481, Abd-B, Wdr62, mRpS33, CG31279, Fntb, CG14881,
Unc-76, Rubicon, CAH3, mRpL13, CG10602, CG32305, CG32301, CG43980, Cyp4c3, ro, T48, CG5500, CG9902, bcd, CG17746, CG12078, CG30456, slbo, GstS1, red, Sap-r, CG12863, trx, sbr, smg,
CG5087, dco, Sox100B, lectin-22C, Su(dx), CG42296, CG11050, fs(1)N, DAAM, Ptpmeg2, CG3106, CG5674, csw, CG6621, Adk3, CG4020, Pomp, lms, Obp57e, Obp57d, Cpr57A, CG30148, CG13430, BORCS7, CG12236,
Dlg5, CG4970, CG14930, CG14929, Hsp60D, Hacd2, Svil, ush, bs, Meltrin, Agxt, siz, RpS28a, Mgat2, Axn, prage, Adar, RabGGTa, Tak1, CG42579, Ziz, Obp28a, Orct, CG31663, CG15358,
CG33120, CG31752, CG10600, CG3626, Tsf1, betaCOP, CG32445, CG32444, Atox1, scrib, SNF4Agamma, fz3, RpL22, CG42692, psq, Tsp68C, Hml, CG8757, CG8750, bgm, kat80, Mfe2, CG12507, THADA, Hers,
Srrm234, RpL23A, RabX5, CG7974, CG13930, spirit, CG12111, CG12065, TfAP-2, shop, htk, CG42340, CG3918, CG3342, gudu, CG5149, alph, CG7567, CG31041, CG11470, CG5966, Pde8, CG42354, cib, brn,
Xpac, Cmtr1, CG15375, CG12947, Mef2, ec, MCU, CG17376, Diap1, CG4045, CG4025, Ugt316A1, Sfxn2, CG1077, Indy, Osi1, Vha55, Snx3, Not10, CG34342, Ald1, upd2, CG6154, CG9171, CG16903,
CG33226, CG30287, CG30286, CG30283, inc, pes, Sirup, CG7227, Unc-115a, nemy, PolI, CG13917, Tmep, raskol, nrv2, pico, Nup205, CG43610, alt, CG7655, CG31360, CG31251, CG31249, yrt, Samtor,
CG3565, CG3548, CG13587, ATPsynF, Top2, CG10026, snu, cnc, CG4293, Appl, CG13323, CG34268, CG10359, CG10357, CG6118, Act88F, eIF3j, CG12134, lectin-46Cb, CG1648, CG14974, SecCl, ftz-f1, shps, sgll,
CG31473, CG2993, Had2, RhoL, Fancm, Snp, CG6356, Sxl, CG4615, CG12986, trbd, dmt, wgn, BaraA2, BaraA1, CG13280, Fuca, CG11714, CG13501, CG34384, Plp, LanB2, Grl58a, tou, CG5895,
CG42717, CG42716, CG42538, CG3358, boi, Usp30, CG16721, dachs, CheA29a, CG43796, CG43693, phu, CG16779, AMPdeam, CG5273, CG5254, CG18467, CG14795, toc, CG11964, Cyp6a13, Pits, mthl4, EDTP, yellow-e3,
yellow-e2, GILT1, Dpm3, Tango5, Vml, CG2924, Grp170, p23, nmdyn-D7, Nepl12, Dhc1, scpr-C, RpL3, CG6693, CG6689, CG17726, CG3770, CG15861, CG2790, CG12851, Ogdh, Cpr73D, Men-b, CG6051, Alp13,
Mip, CG7692, CG44403, z, tko, Mat1, CG7220, RapGAP1, Gad1, CG14990, CG14989, fal, Gbs-76A, InR, CG8173, shot, Exn, DJ-1alpha, BTBD9, Atg8a, CG15211, out, CG6465, Nmdar2, Tpi,
CG31029, Ubc6, Jhbp3, Jhbp1, mus301, Setx, Aps, CG1688, TotX, CG6126, nej, Lnk, CG5913, CG15468, Rab26, Pc, eIF3d1, GILT3, GILT2, CG18754, CG16710, mwh, wake, loco, CG8306,
CG5089, MtnA, CG8500, Eaat2, CG34260, CG34355, eIF4G2, CG33111, CG15478, c12.2, c12.1, NAT1, inaD, RpL23, CG13531, CG4820, CG17377, sll, otp, mtSSB, CG31287, CG42268, CG6142, Eaf, CG43267,
CG1701, CAH15, Ldh, pan, CG6912, CG42788, PAN3, nmdyn-D6, mRpS25, CG14414, CG14891, Kank, Cyp317a1, unc, CG15445, CG14903, Myo31DF, CG7384, CG6094, sol, peng, dod, CG6179, dre4, vir-1,
Zasp52, CG14762, Jhbp2, Cipc, Shrm, Reg-5, Orc4, ETH, CG12849, CG3611, P5cr-2, CG5823, Loxl1, CG11334, CG11333, sp3, Snx27, Fam92, Trm1, CG5446, Mapmodulin, Elk, CG42713, CG2082, PpD6,
CG32486, Sid, CG33346, CG4744, Oatp30B, Rtnl1, CG31019, CG2246, ham, Spec2, RpL13A, CG31551, Dph4, Tsp42Ee, Tsp42Ed, VhaM9.7-d, CG43123, CG32647, Cpr67Fb, Taf1, Ass, LysB, CG9119, meep, Syn2,
l(2)10685, MFS3, CHES-1-like, LysD, CG9550, CG9547, CG31637, phyl, robo1, Obp59a, Obp58b, CG30259, CG10433, for, CG15673, Dys, RpS11, CG8858, Tsp96F, SppL, nAChRalpha6, Fkbp59, CG4537, CG34183, tau,
RpS10a, CkIalpha, spg, Apc, CG14082, Art4, CG13023, CG11905, cic, Tfb5, SelT, CG31917, att-ORFB, DPCoAC, Pi3K68D, twy, CG10907, Drp1, VhaAC45, Gnptab, Golgin84, CG5762, CG33340, CG33339, CG18528,
CG17784, Paip2, CG7381, CG7091, CG8927, CG5191, CG5180, CG15922, CG43290, Gr89a, Decay, Zip99C, Cad89D, CG34133, PH4alphaNE3, CG31021, CG31016, Cpr100A, CG15545, CG8611, ENGase, nxf4, CG31496, Oseg4, Spn28F,
Pvr, CG43057, CG14277, PIG-Wb, Gk2, CG17450, CG33502, CG32857, CG32820, CG32819, CG32500, CG14760, TfIIEalpha, Sugb, CG32085, RpS3A, eIF2D, Slbp, Pglym78, CG11882, topi, Whamy, RpS29, Cul1, CG12159,
lectin-46Ca, CG34033, CG30001, Uba1, CG14511, CG44245, CkIIalpha-i3, CG13896, CG13895, Gyg, Myd88, FoxK, CG31342, CG3556, CG44439, Ulp1, Mur18B, CG14195, CG12017, alphaTub84B, Tailor, Dpck, CG3638, CG11403, cno,
Prosbeta2R2, CG1116, cindr, Zmynd8, fuss, mRpL2, Ufd1, NaPi-III, Cyp6a16, RhoGEF3, tzn, Spc105R, CG3698, qua, mEFTs, Dhc36C, CG15142, CG7156, 14-3-3epsilon, aqz, IscU, CG8379, CG8369, Fhos, Tpc2,
RpL41, NaCP60E, Ktch, SmydA-2, CG3808, CG18135, PpV, FMRFa, Etf-QO, Septin4, SREBP, Gyc76C, CG42637, DIP-iota, CG34345, fl(2)d, CG6329, CG13339, Prm, Tgi, Set2, CG1998, Dph5, CG6937, CG33107,
QIL1, Moca-cyp, Glyp, CG4259, Tis11, mys, fs(1)h, tej, Got1, Abp1, ORY, CG13306, CG6479, CG13727, raw, Prosap, bor, asun, CG9018, ACXD, wbl, CG31275, CG33454, CG33453, f,
Socs16D, CG6398, l(3)mbn, Tmhs, PIG-U, CG13097, CG13096, CG3407, L, qjt, UQCR-Q, CG34250, CG13733, Cpr76Ba, obe, Trissin, Rh6, B9d1, CG9676, CG4678, mdy, Strn-Mlck, CG8366, l(3)psg2, Vha68-3,
Vha68-2, DNaseII, CG5568, CG18586, Cpr76Bc, Cpr76Bb, CG13192, CG3168, stl, CycB, bru1, p, bel, CG8032, zpg, axed, Rexo5, ndl, Gp150, Or46a, CG18011, CG12917, ZAP3, RhoU, Naxe,
CG2972, CG42814, CG42813, Dh31, Sin3A, Amph, CG8915, CG8675, CG42854, CG1888, Keap1, RpL17, CG30471, Galphaq, CG45086, Eglp2, qtc, RpL37A, Khc-73, CG10365, CG13689, beta3GalTII, Gle1, CG8635, wts,
dj-1beta, Tob, PDZ-GEF, Raf, CG44251, CG44250, CG13321, CSN6, mRpL14, Drat, CG31960, bark, Rgk3, ASPP, kuk, CG17544, CG43338, CG15025, Rlip, CG5697, CG31798, CG17549, bbc, Eip75B, CG15615,
vig, CG1677, mtd, ind, Prosalpha3T, CG15554, sktl, insc, Idh, Culd, CheB93b, CheB93a, CG7907, swi2, rdgBbeta, CrebB, kraken, drongo, CG4291, CG13949, pkaap, crp, CG17329, CG11151, NFAT,
pyd, Ccp84Aa, CG4306, CG32196, CG34435, CG34434, cos, Dhx15, Caf1-180, HnRNP-K, snRNP-U1-70K, Sumo, Atpalpha, osk, snRNP-U1-C, gukh, dnk, Smu1, nudC, CG9674, CG13024, twit, CG14402, CG31191, Ptp61F,
mtgo, ScsbetaA, GluRIA, Ehbp1, Dark, Paip1, Ir60e, CG43680, CG13461, CG32512, Gbeta76C, CG8765, Dis3, CG6432, Rrp5, kat-60L1, jagn, bun, CG9747, CG15531, euc, CG43679, CG43678, CG18581, CG12310,
crok, atilla, CG6583, CG17217, CG34253, CG11596, Nost, unc-119, CG2059, eIF2Bepsilon, Ocrl, vas, solo, ck, TfIIS, CG33679, Eaat1, shd, CG9628, CG5890, CG5886, CG14545, CG43072, CG9592, 312,
brat, Lst, cpo, hppy, nod, e(y)2, pkm, CG11695, CG8172, CG4502, Men, CG7794, Lst8, Gss2, Gss1, CG7785, CG13962, CG7239, CG14005, Np, sick, Gpo2, Cyt-b5, CG31689, sm,
Pif1, Pgant4, CG31776, Cks30A, CG17005, CG2691, CG1607, CG42753, Reck, BBS4, CG18367, CG11034, CG15561, Lap1, Rim, CG13258, Vajk4, CG6891, Klp98A, CG5646, Prosalpha5, tsl, Polr1H, GABA-B-R2, CG6800,
CG12853, Agps, Mp, Rcd2, CG9988, Crys, CG16964, CG3546, CG3527, CG11444, CG11436, CG42784, CG15824, CG43277, CG42540, CG10011, G9a, CG3038, CG6928, shakB, CG33777, CG11357, Ets96B, CG5805, CG13634,
norpA, mei-9, mRpL33, NO66, lectin-28C, TwdlE, Jon66Cii, Jon66Ci, CG7120, CG14535, frtz, Pepck2, rgr, Lnpk, Hnf4, CatB, tbrd-1, TfIIA-S, Pli, Ptpmeg, Trhn, EMC4, CG33170, CG33169, CG13239,
stg, CG45544, Arpc5, tant, Jon65Aiii, Jon65Aii, Jon65Ai, CG6592, CG14186, CG14185, cyst, yin, CG16926, Mtpalpha, CG13970, CG8736, lz, c11.1, Eh, hpo, Rep, Oseg6, CG15120, Bx, CG13912
